microRNA set: ZNF626
Species: Homo sapiens
Database: miEAA, NPInter mature

microRNAs (5):
- hsa-miR-181b-5p
- hsa-miR-3128
- hsa-miR-338-3p
- hsa-miR-4282
- hsa-miR-579-3p
